Organism: Danio rerio
Source: FishEnrichr library GO Biological Process GeneRIF
Set type: genes linked to the term through PubMed papers that mention both

Genes (10):
- 192346
- cebpa (CCAAT enhancer binding protein alpha)
- gata5 (GATA binding protein 5)
- hdac9b (histone deacetylase 9b)
- kctd15b (potassium channel tetramerization domain containing 15b)
- pou6f2 (POU class 6 homeobox 2)
- sae1 (SUMO1 activating enzyme subunit 1)
- ube2ia (ubiquitin-conjugating enzyme E2Ia)
- uspl1 (ubiquitin specific peptidase like 1)
- ybx1 (Y box binding protein 1)

Gene set: protein sumoylation (GO:0016925)
